Organism: Homo sapiens
Source: Enrichr library Rare Diseases AutoRIF ARCHS4 Predictions
Set type: genes associated with a disease
Resource: https://amp.pharm.mssm.edu/geneshot/

Genes (200):
MX1, CD53, IFIT3, SLC15A3, ARAP1, CCR1, SPHK1, PLAUR, TNFAIP8, CYBB, LAP3, LILRB2, CHST11, ADA2, AP5B1, TYMP, NCF2, ACP5, NINJ1, C1QA, GPR84, NFKBIE, CTSZ, ELF4, THEMIS2,
HLA-DRB1, FERMT3, MYO1G, MAN2B1, IFNGR2, SLAMF1, ZC3H12A, IL10RA, RELB, ARHGAP30, CEBPB, VASP, PARP12, ISY1-RAB43, MBD2, TLR2, HCK, TRAF1, CCRL2, HELZ2, PLEKHO2, TNFAIP2, PLEKHO1, CSF1R, APOL3,
RAB35, CD86, CD274, KLF13, GPSM3, LYN, BCL3, IFIH1, ACTR3, GBP1, LITAF, SBNO2, ADPRH, CSK, ARID5A, SIGLEC9, TCIRG1, PIK3R5, OAS2, C3AR1, IL1RN, GRN, NFKB1, ELL, PTPN1,
PPP1R18, SLC2A6, CD68, EHD1, IL27, SRC, NFKB2, GRB2, FCER1G, LILRB4, DOCK2, ICAM1, TNFSF9, WIPF1, LCP1, SPI1, TAP1, CD80, PARP10, TNIP1, SIRPA, CREG1, MSN, NCKAP1L, CTSB,
IRF5, CHMP4B, MAPKAPK2, TOM1, DUSP5, PIK3AP1, RAB7B, SAMSN1, FCGRT, PRKCD, CD48, TNF, RAPGEF1, LAPTM5, AMPD3, ZNFX1, IL15RA, MAP2K3, CTSH, TMBIM1, RUNX3, VAV1, LGALS9, PILRA, OSCAR,
EHBP1L1, CYTH1, PARP14, STK40, CH507-9B2.1, STX11, FMNL1, EFHD2, SLAMF7, CAPZB, CMPK2, MOB3C, RASSF5, MMP19, CCR5, EMILIN2, GPR132, SLC43A3, UNC93B1, HLA-B, CAPG, LACTB, RPS6KA1, GMIP, STAT5A,
ARHGEF2, TNFRSF14, TNFRSF1B, MGAT1, LILRB1, SQOR, LCP2, TMEM127, OAS1, MX2, DHX58, ARPC4, TGFB1, ARHGAP31, ANXA11, ADORA2A, NPL, TRIM25, STXBP2, GM2A, EHD4, ISG20, PIM3, FTL, IFI30,
NOD2, CD163, PTPN6, NLRC5, OASL, SIGLEC1, OGFR, HLA-A, SOCS1, RNF19B, GBP2, C1QC, PSAP, PFKFB3, STAT6, SUSD6, TSPAN33, CTSS, TICAM1, HCLS1, IRF7, MYO9B, SH3BP1, RHOG, LPXN

Set: Severe congenital neutropenia X-linked
